Organism: Homo sapiens
Source: Gene Ontology annotations
Aspect: biological process
Evidence codes: IBA biological aspect of ancestor; IC inferred by curator; IDA direct assay; IEA electronic annotation; TAS traceable author statement

Genes annotated directly (7):
- PLCG1 (phospholipase C gamma 1): involved in, IEA
- CD19 (CD19 molecule): involved in, IDA PMID:1373518
- SPG21 (SPG21 abhydrolase domain containing, maspardin): involved in, IC PMID:11113139
- PLCG2 (phospholipase C gamma 2): involved in, IEA
- BCAR1 (BCAR1 scaffold protein, Cas family member): involved in, IDA PMID:10587647
- LAX1 (lymphocyte transmembrane adaptor 1): involved in, IBA
- SLA2 (Src like adaptor 2): involved in, TAS PMID:11696592

Further genes annotated to more specific terms (141):
BANK1, BAX, BCL10, BCL2, BLK, BLNK, BMX, BTK, BTN1A1, BTN2A1, BTN2A2, BTN2A3P, BTN3A1, BTN3A2, BTN3A3, BTNL10P, BTNL2, BTNL3, BTNL8, BTNL9, CD247, CD276, CD28, CD38, CD3D,
CD3E, CD3G, CD4, CD79A, CD79B, CD8A, CD8B, CLEC2A, CLEC2B, CLEC2D, CSK, CTLA4, DENND1B, EIF2B1, EIF2B2, EIF2B3, EIF2B4, EIF2B5, ERMAP, FCHO1, FYB1, FYB2, FYN, GATA3, GRB2,
HHLA2, HLA-A, HLA-DPB1, HLA-DQB1, HLA-DRB1, HLA-DRB3, ICOSLG, IGHA1, IGHA2, IGHD, IGHE, IGHG1, IGHG2, IGHG3, IGHG4, IGHM, IGKC, IGLC1, IGLC3, IGLC6, IGLC7, IKBKB, IKBKG, INPP5D, ITK,
KHDRBS1, KLHL6, LAT, LAT2, LCK, LCP2, LIME1, MALT1, MAP3K7, MEF2C, MNDA, MOG, MS4A1, NCKAP1L, NFAM1, NFATC2, NFKB1, NFKBIA, NFKBID, NFKBIZ, PDE4B, PDE4D, PIK3CA, PIK3CD, PLEKHA1,
PRAM1, PRKCB, PRKD2, PTPN22, PTPRC, PTPRJ, RBCK1, RC3H1, RC3H2, RFTN1, RIPK2, RNF31, SH2B2, SIVA1, SKAP1, SLC39A6, SOS1, SPPL3, STOML2, SYK, TEC, THEMIS, THEMIS2, THY1, TNFRSF21,
TRAC, TRAF6, TRB, TRBC1, TRBC2, TRDC, TRGC1, TRGC2, TXK, UBE2N, VAV3, VTCN1, WNK1, ZAP70, ZC3H12A, ZNF683

GO term: antigen receptor-mediated signaling pathway
The series of molecular signals initiated by the cross-linking of an antigen receptor on a B or T cell.
Identifier: GO:0050851
Synonyms: antigen receptor-mediated signalling pathway
Parent terms: is a immune response-activating cell surface receptor signaling pathway
Child terms with annotated genes: T cell receptor signaling pathway (104); B cell receptor signaling pathway (53)
